GOPC (Homo sapiens): relations recorded in curated interaction databases

GOPC interacts with ABCA1 (HPRD) [PMID 16192284]; ACACA (BioGRID) [PMID 35831314]; ACE2 (BioGRID) [PMID 34709727]; ADRA1D (IntAct/BioGRID) [PMID 18468998]; ADRB1 (IntAct/HPRD) [PMID 16316992]; AKIRIN1 (IntAct/BioGRID) [PMID 25416956]; ALK (IntAct/BioGRID) [PMID 35384245]; ANPEP (BioGRID) [PMID 34709727]; APBB2 (IntAct/BioGRID) [PMID 26186194, 28514442, 33961781]; ARIH1 (BioGRID) [PMID 22863883]; ARL1 (BioGRID) [PMID 35844135]; ASIC3 (BIND/BioGRID) [PMID 15317815]; ASPSCR1 (BioGRID) [PMID 22610098]; ATG4D (IntAct/BioGRID) [PMID 28514442, 33961781]; ATG9A (IntAct/BioGRID) [PMID 32296183, 34369648]; B3GAT1 (BioGRID) [PMID 34079125]; BAP1 (IntAct/BioGRID) [PMID 28514442, 33961781]; BATF (IntAct/BioGRID) [PMID 25416956]; BATF3 (IntAct/BioGRID) [PMID 28514442, 33961781]; BCAR1 (BioGRID) [PMID 33001583]; BECN1 (BioGRID/HPRD) [PMID 12372286]; BET1 (IntAct/BioGRID) [PMID 29568061]; BORCS6 (BioGRID) [PMID 34079125]; BRPF3 (BioGRID) [PMID 31753913]; BTF3L4 (BioGRID) [PMID 22863883].
GOPC interacts with BTRC (BioGRID) [PMID 25900982]; C17orf67 (IntAct/BioGRID) [PMID 25416956]; C5orf24 (IntAct/BioGRID) [PMID 28514442, 33961781]; CABLES1 (IntAct/BioGRID) [PMID 28514442, 33961781]; CACNG2 (IntAct/BioGRID) [PMID 26186194, 28514442, 33961781]; CAV1 (BioGRID) [PMID 34079125]; CBS (BioGRID) [PMID 22863883]; CCDC102A (IntAct/BioGRID) [PMID 28514442, 33961781]; CCDC102B (IntAct/BioGRID) [PMID 25416956, 28514442, 32296183]; CCDC198 (IntAct/BioGRID) [PMID 32296183]; CCDC43 (IntAct/BioGRID) [PMID 26186194, 28514442, 33961781]; CCDC6 (BioGRID) [PMID 35384245]; CCDC8 (IntAct/BioGRID) [PMID 28514442, 33961781]; CD247 (BioGRID) [PMID 33961781]; CD300C (IntAct/BioGRID) [PMID 21988832]; CDC25A (BioGRID) [PMID 27432908, 28675297]; CDH23 (IntAct/BioGRID) [PMID 27173435]; CDKN2C (IntAct/BioGRID) [PMID 21988832]; CDKN3 (BioGRID) [PMID 27432908]; CEBPG (BioGRID) [PMID 33961781]; CENPF (IntAct/BioGRID) [PMID 28514442, 33961781]; CEP170 (IntAct/BioGRID) [PMID 26638075]; CERCAM (IntAct/BioGRID) [PMID 25416956, 31515488]; CERS4 (BioGRID) [PMID 33961781]; CFAP184 (BioGRID) [PMID 33961781].
GOPC interacts with CFTR (IntAct/BioGRID/HPRD) [PMID 9843494, 11707463, 12471024, 28360110, 31324722, 36012204]; CHMP5 (BioGRID) [PMID 35831314]; CIAO2A (BioGRID) [PMID 33961781]; CLASP2 (BioGRID) [PMID 26186194, 33961781]; CLCN3 (IntAct/BioGRID/HPRD) [PMID 9843494, 12471024]; CLDN10 (BioGRID) [PMID 33961781]; CLDN3 (BioGRID) [PMID 33961781]; CLEC4D (BioGRID) [PMID 34709727]; CNTLN (IntAct/BioGRID) [PMID 28514442, 33961781]; COPZ1 (BioGRID) [PMID 22939629]; COX8A (BioGRID) [PMID 34079125]; CPSF6 (BioGRID) [PMID 33961781]; CRAMP1 (BioGRID) [PMID 33961781]; CRHR1 (BioGRID) [PMID 23576434]; CRYAB (BioGRID) [PMID 26186194]; CSF1R (IntAct/BioGRID) [PMID 35384245]; CSPG5 (BioGRID/HPRD) [PMID 12885772]; CXADR (BioGRID) [PMID 34079125]; CXCR3 (IntAct) [PMID 26617989]; CXCR4 (BioGRID) [PMID 33961781]; CYYR1 (BioGRID) [PMID 26186194, 33961781]; DDIT3 (BioGRID) [PMID 33961781]; DDR1 (IntAct/BioGRID) [PMID 35384245]; DDX46 (BioGRID) [PMID 35831314]; DIRAS3 (BioGRID) [PMID 34079125].
GOPC interacts with DLEU1 (BioGRID) [PMID 21516116]; DNAJB6 (BioGRID) [PMID 33957083]; DNAJC17 (BioGRID) [PMID 33957083]; DNAJC4 (BioGRID) [PMID 33957083]; DPP4 (BioGRID) [PMID 34709727]; DPYD (IntAct/BioGRID) [PMID 24722188, 25416956]; DR1 (BioGRID) [PMID 22863883]; DUSP10 (BioGRID) [PMID 28675297]; E2F1 (BIND) [PMID 12808131]; EBAG9 (BioGRID) [PMID 34079125]; EEF1AKMT3 (BioGRID) [PMID 33961781]; EGFR (IntAct/BioGRID) [PMID 35384245]; EGLN3 (BioGRID) [PMID 26972000]; EIF4G1 (BioGRID) [PMID 35831314]; EIF4G3 (BioGRID) [PMID 35831314]; ELOA2 (BioGRID) [PMID 33961781]; ELOVL5 (BioGRID) [PMID 34079125]; EP300 (IntAct) [PMID 21988832]; EPHA3 (IntAct/BioGRID) [PMID 35384245]; EPHA4 (IntAct/BioGRID) [PMID 35384245]; EPHA5 (IntAct/BioGRID) [PMID 35384245]; EPHA7 (IntAct/BioGRID) [PMID 35384245]; EPHB2 (IntAct/BioGRID) [PMID 35384245]; EPHB6 (IntAct/BioGRID) [PMID 35384245]; ERGIC2 (BioGRID) [PMID 34079125].
GOPC interacts with ERLIN1 (BioGRID) [PMID 33961781]; EVI2A (IntAct/BioGRID) [PMID 26186194, 28514442, 33961781]; FAM174A (IntAct/BioGRID) [PMID 28514442, 33961781]; FAM90A1 (IntAct/BioGRID) [PMID 25416956]; FAM9A (IntAct/BioGRID) [PMID 26186194, 28514442, 33961781]; FAM9B (IntAct/BioGRID) [PMID 25416956, 32296183]; FBXO28 (IntAct/BioGRID) [PMID 28514442, 33961781]; FBXW7 (BioGRID) [PMID 33658012]; FCHSD2 (IntAct/BioGRID) [PMID 28514442, 33961781]; FFAR1 (BioGRID) [PMID 33961781]; FGFR1 (IntAct/BioGRID) [PMID 35384245]; FGFR2 (IntAct/BioGRID) [PMID 35384245]; FGFR3 (IntAct/BioGRID) [PMID 35384245]; FGFR4 (IntAct/BioGRID) [PMID 35384245]; FKBP11 (IntAct/BioGRID) [PMID 28514442, 33961781]; FOSL2 (IntAct/BioGRID) [PMID 25416956, 31515488]; FURIN (BioGRID) [PMID 34709727]; FXYD1 (IntAct/BioGRID) [PMID 28514442, 33961781]; FYCO1 (IntAct/BioGRID) [PMID 26496610]; FZD5 (HPRD) [PMID 11520064]; FZD8 (HPRD) [PMID 11520064]; GEM (IntAct/BioGRID) [PMID 32296183]; GJA1 (BioGRID) [PMID 34079125]; GJD3 (BioGRID) [PMID 34079125]; GLIS2 (BioGRID) [PMID 33961781].
GOPC interacts with GLUD1 (BioGRID) [PMID 19860857]; GOLGA3 (IntAct/BioGRID/HPRD) [PMID 15951434, 28514442, 33961781]; GOLM2 (BioGRID) [PMID 33961781]; GRID1 (HPRD) [PMID 12372286]; GRID2 (BioGRID/HPRD) [PMID 12372286]; GRK6 (IntAct/BioGRID) [PMID 28514442]; GRM5 (BioGRID) [PMID 31073978]; HBS1L (BioGRID) [PMID 33961781]; HCK (IntAct/BioGRID) [PMID 25416956, 32296183]; HNF1A (BIND) [PMID 14988562]; HNF4A (BIND) [PMID 14988562]; HNRNPLL (BioGRID) [PMID 26871637]; HRAS (BioGRID) [PMID 30639242]; HSF1 (BioGRID) [PMID 22863883]; HSPH1 (BioGRID) [PMID 35831314]; IFITM1 (BioGRID) [PMID 34709727]; IFITM3 (BioGRID) [PMID 34709727]; IFNG (IntAct/BioGRID) [PMID 28514442, 33961781]; IMMP2L (IntAct/BioGRID) [PMID 31617661]; JUN (IntAct/BioGRID) [PMID 20195357, 25609649]; JUNB (IntAct/BioGRID) [PMID 28514442, 33961781]; KCNE3 (BioGRID) [PMID 33961781]; KCNK3 (IntAct) [PMID 36012204]; KIAA0753 (BioGRID) [PMID 24613305]; KIF1B (IntAct/BioGRID) [PMID 28514442, 33961781].
GOPC interacts with KPNA1 (IntAct/BioGRID) [PMID 21988832]; LAMP1 (IntAct/BioGRID) [PMID 29568061, 34079125]; LAMP2 (BioGRID) [PMID 34079125]; LAMP3 (BioGRID) [PMID 34079125]; LAMTOR1 (BioGRID) [PMID 34079125]; LCLAT1 (IntAct/BioGRID) [PMID 25416956]; LIMA1 (IntAct/BioGRID) [PMID 28514442, 35831314]; LRFN4 (IntAct) [PMID 22677168]; LRRFIP2 (BioGRID) [PMID 35831314]; LRSAM1 (BioGRID) [PMID 22863883]; LTK (IntAct/BioGRID) [PMID 35384245]; LY6G6F (BioGRID) [PMID 33961781]; MANBAL (IntAct/BioGRID) [PMID 28514442, 33961781]; MARCHF2 (BioGRID) [PMID 23818989]; MARCKS (BioGRID) [PMID 34079125]; MARF1 (BioGRID) [PMID 29395067]; MIS18BP1 (IntAct/BioGRID) [PMID 28514442, 33961781]; MLPH (BioGRID) [PMID 33961781]; MOG (BioGRID) [PMID 33961781]; MORN4 (IntAct/BioGRID) [PMID 25416956]; MOV10 (BioGRID) [PMID 22658674]; MRPL1 (IntAct/BioGRID) [PMID 25416956]; MTNAP1 (BioGRID) [PMID 32877691]; MVP (IntAct/BioGRID) [PMID 28514442, 33961781]; MYLK (IntAct/BioGRID) [PMID 25416956, 32296183].
GOPC interacts with MYOCD (IntAct/BioGRID) [PMID 25416956, 31515488]; NACC2 (BioGRID) [PMID 33961781]; NOL8 (IntAct/BioGRID) [PMID 28514442, 33961781]; NOTCH1 (IntAct/BioGRID) [PMID 27229929]; NPM2 (IntAct/BioGRID) [PMID 28514442, 33961781]; NRAS (BioGRID) [PMID 30639242]; NRP1 (BioGRID) [PMID 34709727]; NTRK1 (IntAct/BioGRID) [PMID 35384245]; NTRK2 (IntAct/BioGRID) [PMID 35384245]; NTRK3 (IntAct/BioGRID) [PMID 35384245]; NUP155 (BioGRID) [PMID 34079125]; NUP58 (IntAct/BioGRID) [PMID 28514442, 33961781]; NUP62 (IntAct/BioGRID) [PMID 21988832]; NXF1 (BioGRID) [PMID 22658674]; OCLN (BioGRID) [PMID 34079125]; ODAD3 (BioGRID) [PMID 26186194]; OSBP2 (IntAct/BioGRID) [PMID 32296183]; OTULINL (BioGRID) [PMID 31056421]; PARK7 (IntAct/BioGRID) [PMID 25416956]; PCGF2 (IntAct/BioGRID) [PMID 28514442, 33961781]; PCM1 (BioGRID) [PMID 35384245]; PDGFRB (IntAct/BioGRID) [PMID 35384245]; PID1 (IntAct/BioGRID) [PMID 25416956]; PKN2 (IntAct/BioGRID) [PMID 28514442, 33961781]; PLEKHA4 (BioGRID) [PMID 31091453].
GOPC interacts with PLGRKT (IntAct) [PMID 29568061]; PML (IntAct/BioGRID) [PMID 28514442, 33961781]; POLA2 (BioGRID) [PMID 35831314]; PPP1R18 (IntAct/BioGRID) [PMID 32296183]; PPP2R2A (BioGRID) [PMID 35831314]; PPP2R5C (BioGRID) [PMID 21988832]; PPP2R5D (BioGRID) [PMID 22863883]; PRKN (BioGRID) [PMID 35256949, 35987950]; PROK1 (BioGRID) [PMID 33961781]; PSMC1 (BioGRID) [PMID 35831314]; PSMC2 (BioGRID) [PMID 35831314]; PSMC3 (BioGRID) [PMID 35831314]; PSMC4 (BioGRID) [PMID 35831314]; PSMC5 (BioGRID) [PMID 35831314]; PSMC6 (BioGRID) [PMID 35831314]; PSMD11 (BioGRID) [PMID 35831314]; PSMD13 (BioGRID) [PMID 35831314]; PTPN11 (IntAct) [PMID 35384245]; PTPRB (IntAct/BioGRID) [PMID 27880917]; PTRH2 (BioGRID) [PMID 29568061]; PWWP3A (IntAct/BioGRID) [PMID 25416956]; QPRT (BioGRID) [PMID 33961781]; RAB11A (BioGRID) [PMID 34079125]; RAB2A (BioGRID) [PMID 34079125]; RAB3B (BioGRID) [PMID 34079125].
GOPC interacts with RAB5A (BioGRID) [PMID 34079125]; RAB5C (BioGRID) [PMID 34079125]; RAB7A (BioGRID) [PMID 34432599]; RAB9A (BioGRID) [PMID 34079125]; RALBP1 (IntAct/BioGRID) [PMID 28514442, 31980649, 33961781]; RALGAPB (IntAct/BioGRID) [PMID 32296183]; RELA (IntAct/BioGRID) [PMID 21988832]; RET (IntAct/BioGRID) [PMID 35384245]; RHBDF2 (BioGRID) [PMID 31177093]; RHOG (BioGRID) [PMID 31871319]; RHOQ (IntAct/BioGRID/HPRD) [PMID 11162552, 25416956]; RND2 (BioGRID) [PMID 31871319]; RNF183 (IntAct/BioGRID) [PMID 25416956, 32296183]; RNF220 (BioGRID) [PMID 25416956]; ROR2 (IntAct/BioGRID) [PMID 35384245]; RPL13AP17 (BioGRID) [PMID 25416956]; RPS6KA1 (BioGRID) [PMID 30726710, 31678930, 36736316]; RPS6KA2 (BioGRID) [PMID 31678930]; RPS6KA3 (BioGRID) [PMID 36736316]; RPS6KA4 (BioGRID) [PMID 36736316]; RTKN (HPRD) [PMID 16646955]; RTL6 (IntAct/BioGRID) [PMID 28514442, 33961781]; RYK (IntAct/BioGRID) [PMID 35384245]; SEMA4G (IntAct/BioGRID) [PMID 25416956]; SLC25A18 (IntAct/BioGRID) [PMID 25416956].
GOPC interacts with SLC26A9 (IntAct) [PMID 28360110]; SLC2A4 (BioGRID) [PMID 22610098]; SNX31 (IntAct/BioGRID) [PMID 32296183]; SPATA8 (IntAct/BioGRID) [PMID 25416956]; SSNA1 (IntAct/BioGRID) [PMID 25416956, 28514442, 33961781]; SSTR1 (IntAct) [PMID 26617989]; SSTR3 (IntAct/BioGRID) [PMID 19071123]; SSTR5 (BioGRID/HPRD) [PMID 16012170, 16263117]; STARD3 (IntAct/BioGRID) [PMID 25416956]; STK26 (BioGRID) [PMID 35831314]; STX4 (BioGRID) [PMID 34079125]; STX6 (BIND/BioGRID/HPRD) [PMID 11384996, 34079125]; STX7 (BioGRID) [PMID 34079125]; STYK1 (IntAct/BioGRID) [PMID 35384245]; SURF6 (BioGRID) [PMID 33961781]; SYDE2 (IntAct/BioGRID) [PMID 32203420]; TAF1 (BIND) [PMID 12808131]; TBX22 (IntAct/BioGRID) [PMID 28514442, 33961781]; TCF4 (IntAct/BioGRID) [PMID 25609649]; TFAM (IntAct/BioGRID) [PMID 28514442, 33961781]; TFRC (BioGRID) [PMID 34709727]; TGFBR2 (IntAct/BioGRID) [PMID 21988832]; TGOLN2 (IntAct/BioGRID) [PMID 26186194, 28514442, 29568061, 33961781, 35696571]; TIPARP (BioGRID) [PMID 35439318]; TLCD5 (BioGRID) [PMID 33961781].
GOPC interacts with TMEM17 (IntAct/BioGRID) [PMID 26638075]; TMEM216 (IntAct/BioGRID) [PMID 26638075]; TMEM9 (BioGRID) [PMID 33961781]; TMPO (BioGRID) [PMID 34079125]; TMPRSS11B (BioGRID) [PMID 34709727]; TMT1A (BioGRID) [PMID 34079125]; TOLLIP (BioGRID) [PMID 33545068]; TPD52L1 (BioGRID) [PMID 33961781]; TRAM1 (BioGRID) [PMID 33961781]; TRAT1 (BioGRID) [PMID 33961781]; TRIM16 (HPRD) [PMID 15317815]; TRIM67 (BioGRID) [PMID 36215168]; UBE2Q1 (BioGRID) [PMID 35831314]; UCN3 (BioGRID) [PMID 33961781]; VIM (IntAct/BioGRID/HPRD) [PMID 16189514]; VTA1 (BioGRID) [PMID 35831314]; VTN (IntAct/BioGRID) [PMID 25416956, 31515488, 32296183]; WASF2 (BioGRID) [PMID 35831314]; ZBTB49 (IntAct/BioGRID) [PMID 25416956, 29892012, 31515488, 32296183]; ZBTB5 (IntAct/BioGRID) [PMID 28514442, 33961781]; ZDHHC1 (IntAct/BioGRID) [PMID 32296183]; ZFPL1 (BioGRID) [PMID 34079125]; ZNF264 (IntAct/BioGRID) [PMID 28514442, 33961781]; ZNF488 (IntAct/BioGRID) [PMID 28514442, 33961781]; ZNF564 (IntAct/BioGRID) [PMID 25416956].
GOPC interacts with ZNF581 (IntAct/BioGRID) [PMID 25416956]; ZNF587 (IntAct/BioGRID) [PMID 25416956]; ZNF835 (IntAct/BioGRID) [PMID 32296183]; ZSCAN1 (IntAct/BioGRID) [PMID 25416956].
GOPC is in a complex with CFTR (CORUM) [PMID 20130090]; STX6 (CORUM) [PMID 20130090].